# CREB3L3 (cAMP responsive element binding protein 3 like 3)

Organism: Homo sapiens
Source: ChEA3 tissue library, fibroblast
Content: genes co-expressed with the factor in samples of this tissue

Co-expressed genes (300):
APOA4, NHERF4, UGT1A3, FGB, NR0B2, SLC2A2, PKD2L1, APOC3, GSTA2, UGT1A2P, FGA, HNF1A, RNF186, CLRN3, APOB, EPS8L3, APOA1, AWAT1, VTN, FOXA3, UGT1A9, MTTP, HKDC1, UGT1A6, CYP2A6,
TM4SF18, SERPINC1, FGL1, ALDOB, IGLV7-43, SLC13A2, CCL15-CCL14, FAM3D, OR9A2, SERPINA1, NAT2, CLLU1-AS1, RDH12, AGXT2, DIO1, GBA3, DNAJB3P, PLA2G12B, HNF4A, ACE2, CP, IGLV7-46, GOLT1A, ABCB1, AC114812.5,
GLRA4, LYZL6, HABP2, ERICH4, HAO1, PRODH2, ABCC2, OTOGL, AKR7A3, XPNPEP2, HGD, IGSF23, GPD1, ACSL5, SLC6A13, HP, CLDN2, AGT, DEFB103A, TMIGD1, TLCD4, DEFB103B, AQP7P2, KRT40, IHH,
F2RL1, UGT1A5, ALB, MUC17, MUC3A, SERPINA6, LL22NC03-24A12.9, C11orf86, SEMA3G, MUC13, AQP7P4, ITIH2, LBP, GJB1, LRRC31, C5orf67, SPMAP2, SPANXN3, PPBPP2, SERPINF2, TM4SF4, C11orf97, FABP1, AFM, APOM,
RBP2, LAD1, AKAP12, RP11-407N17.3, PCK1, LY75-CD302, LY75, PRAMEF2, GLYATL1, MAJIN, SMLR1, CLRN2, HPD, ANO2, CIDEC, TMT1B, KIF13B, CRIPTOP7, TM4SF5, SOFU1, SEC14L2, UGT1A7, DIAPH1, UGT1A1, CLTRN,
ABHD2, HACD2, RETSAT, RP11-815D16.1, CFAP65, ABLIM1, SUSD2, SPX, IGF2R, NHERF1, OR7E14P, SLCO2B1, TMEM86A, AC093698.4, RBM47, TRBV6-5, SNTB1, GLS2, BPIFA2, RIPPLY1, PLEKHA7, AOX1, PDZK1, GGT1, DDI2,
TEP1, C1orf115, NRAP, P2RY4, PYGL, SLC23A1, CCL20, CRYGC, SLC17A3, AHCYL1, ALDH4A1, STIM1, MOGAT2, TCHH, CRP, LONRF3, MUC12, PHF8, ENTPD5, ENTPD7, PNP, AKR1B10, CRYBA2, PPP2CB, GOLGA8F,
ACAA1, RAPGEF5, SLC16A12, PLGLB2, CLDN7, XAGE3, AC005077.14, LAIR2, HK2, OGFRL1, PSME4, SCGB1D2, ABTB2, IL33R, ACSL3, CYP2A7, CTD-2008P7.6, ZMYND15, TMIGD3, CYP2C18, GAL, SERPINA3, KRTAP3-3, S100A1, GSTA5,
PLEKHA8, UPK3A, VPS13A, GSTA1, MT1H, SLC2A14, RASSF6, NPC1, MAP3K11, MTUS1, GHRH, URAD, CGN, DHCR24, MT1G, MFSD2A, SEMA4G, ACOX1, C8G, AOX3P, AKAP1, EFL1, NTAN1P3, KL, NKAIN4,
FLNB, TRPC7, ULBP3, PSEN1, RBP4, CES2, ABCG2, LARP4, TGM4, PLEKHB2, OR10AC1, PRR13, IL38, TMEM63B, C5, RPS6KA1, ATF3, ITGA6, GSR, NNMT, RAB8B, OR9A4, ABCA12, TM4SF20, AFF4,
DIRC3, GALC, CTNNA1, VN1R51P, RP11-47A17.2, SCN3A, CD80, IPMK, GJA10, CERS2, CALCA, ARHGAP40, PHETA1, SLC30A1, NCOA4, P2RY2, GALNT1, CTD-3020H12.3, SLC46A3, TLR4, AC010970.2, LPP, SDC4, SLC12A6, MYO5A,
A1CF, TNFRSF10B, TSKU, TSPY13P, RP4-639J15.2, TRBV24OR9-2, SLC3A1, EFHD1, RP1-4G17.5, RP11-347H15.6, RP11-69A21.2, FER1L6, EIF4EBP2, LL0XNC01-177E8.2, GPD2, MTCO1P30, KCNJ16, PRG3, EZR, TOMM70, AK4, TTC22, TRIM10, SALL4P1, AGPS
